Organism: Mus musculus
Source: Mouse Genome Informatics, Mammalian Phenotype annotations of single-gene genotypes

Genes whose perturbation gives this phenotype (5):
- Bloc1s3 (biogenesis of lysosomal organelles complex-1, subunit 3): Bloc1s3<rp>/Bloc1s3<rp> PMID:2513223
- Gabra2 (gamma-aminobutyric acid type A receptor subunit alpha 2): Gabra2<tm1.1Geh>/Gabra2<tm1.1Geh> PMID:20807777
- Oprm1 (opioid receptor, mu 1): Oprm1<tm1Jep>/Oprm1<tm1Jep> PMID:11032994; Oprm1<tm1Jep>/Oprm1<+> PMID:11032994
- Por (cytochrome p450 oxidoreductase): Por<tm3Ding>/Por<tm3Ding> PMID:20375200
- Scn8a (sodium channel, voltage-gated, type VIII, alpha): Scn8a<Clth>/Scn8a<Clth> PMID:19737145

Phenotype: enhanced behavioral response to anesthetic
increase or exceleration in the behavioral changes that follow exposure to a given amount of an anesthetizing agent
Identifier: MP:0009779
Synonyms: enhanced behavioural response to anaesthetic
Parent terms: is a enhanced behavioral response to xenobiotic; is a abnormal behavioral response to anesthetic
